nuclear type mitochondrial complex I deficiency 9
Xenopus laevis, Alliance of Genome Resources disease annotations

A nuclear type mitochondrial complex I deficiency that has material basis in homozygous or compound heterozygous mutation in the NDUFS6 gene on chromosome 5p15.33.

Identifier: DOID:0112073
Synonyms: MC1DN9; NDUFS6-RELATED CONDITION
Parent terms: is a autosomal recessive disease; is a nuclear type mitochondrial complex I deficiency
Evidence codes: IEA electronic annotation

Associated genes (2):
- ndufs6.L (NADH:ubiquinone oxidoreductase subunit S6 L homeolog): implicated via orthology, IEA based on NDUFS6 (Hsa)
- ndufs6.S (NADH:ubiquinone oxidoreductase subunit S6 S homeolog): implicated via orthology, IEA based on NDUFS6 (Hsa)
